Organism: Homo sapiens
Source: Enrichr library Orphanet Augmented 2021
Set type: genes associated with a disease
Resource: http://www.orphadata.org/

Genes (107):
MPDZ, ADGRL2, KIF7, RAB40A, IPO5, PRTG, CRMP1, SH3PXD2B, RCN2, DOCK7, FRAS1, ANTXR1, SMAD5, ROBO1, ANKRD50, DZIP1, ZNF462, PTPN21, DST, GPR176, CAMSAP2, ALS2, SLC6A15, RAI14, ITSN1,
PGAP1, FIGN, MYH10, DCBLD2, KIAA1549, LRP4, CDON, CTTNBP2NL, CAND1, TTC23, PCDHB15, ADGRA3, FKTN, NUCKS1, LHX4, RCOR2, IL17RD, IPO9, ZMYM4, ACACA, PROKR2, TMEFF1, TENM3, DNMT3B, FAM171B,
HECTD2, ABI2, HACD3, FERMT2, MEX3A, TEAD1, CKAP5, TMEM237, IFT81, ZNF112, LYPD6, HESX1, LAMC1, FAT1, GPR161, PTPRG, MAP1B, WDR11, LRP6, CEP170, QSER1, MMP16, MARK1, KCTD3, APBB2,
BMPR1A, MID1, RBFOX2, MAGI1, DYNC2H1, FMNL2, MIB1, ENAH, WASF1, RASAL2, TNPO1, SMARCA1, IPO7, TBC1D16, CACHD1, MTCL1, EXTL2, ANK2, GTF2I, RASSF8, AADAT, KIRREL1, TCAF1, PLEKHA8, TRPC1,
FNBP1L, NCKAP1, TP53BP1, FKBP10, RAB23, GLI2, EFNB3

Gene list: Pituitary stalk interruption syndrome ORPHA:95496
